# FLUPIRTINE

Organism: Homo sapiens
Source: Harmonizome dataset DGIdb Drug Targets 2026
Set type: drug
Association: protein-drug associations by data aggregation and curation
Measurement: association by data aggregation

Genes (16):
KCNJ9 KCNJ6 KCNJ5 KCNJ3 HLA-DQB1 KCNQ2 EYA2 HLA-DRB1 RGS4 HIF1A CBX1 HSD17B10 VDR CYP2D6 EHMT2 CYP3A4

Link: https://dgidb.org/results?searchType=drug&searchTerms=FLUPIRTINE
